Organism: Escherichia coli K-12
Source: Gene Ontology annotations
Aspect: molecular function
Evidence codes: IDA direct assay; IEA electronic annotation; IMP mutant phenotype

Genes annotated directly (1):
- tisB (membrane-depolarizing toxin TisB): enables, IDA PMID:22728134; IMP PMID:35377167; IEA

Further genes annotated to more specific terms (3):
- clcB (putative chloride:H(+) antiporter ClcB)
- yneE (PF01062 family inner membrane protein YneE)
- crcB (F(-) channel)

GO term: monoatomic anion channel activity
Enables the energy-independent facilitated diffusion of a monoatomic anion through a transmembrane aqueous pore or channel.
Identifier: GO:0005253
Parent terms: is a monoatomic ion channel activity; is a monoatomic anion transmembrane transporter activity
Child terms with annotated genes: chloride channel activity (2); voltage-gated monoatomic anion channel activity (2); fluoride channel activity (1)
